Organism: Homo sapiens
Source: miEAA, miRPathDB GO Biological process mature

microRNAs (10):
hsa-miR-214-3p, hsa-miR-429, hsa-miR-5587-3p, hsa-miR-494-3p, hsa-miR-105-5p, hsa-miR-140-5p, hsa-miR-200c-3p, hsa-miR-92a-1-5p, hsa-miR-34a-5p, hsa-miR-92a-2-5p

microRNA set: thymocyte apoptotic process
